# NCIH522

Organism: Homo sapiens
Source: Harmonizome dataset CCLE Cell Line Gene Mutation Profiles
Set type: cell line
Association: gene-cell line associations by mutation of gene in cell line
Measurement: gene mutation by hybrid capture sequencing

Genes (91):
RPS6KA6, CDKL5, TRPS1, GLI2, PNCK, RAC1, WNK2, MAP3K1, CDK11B, ADAM17, NEK3, KSR2, LCP1, MAML3, SRPK1, CDK7, STK31, MYLK, VEGFC, ETV1, DGKB, MYLK2, PAX3, NCOA3, CTNNA2,
SMARCA4, LRP2, CD40LG, ADGRG4, PRKDC, NR1H2, TRIP11, CEP43, RPS6KA5, AKAP12, ERG, DVL1, PDE4DIP, ITPR2, CLTCL1, CD160, CIT, ADAM28, ABCA3, TTN, SIK3, RIMS2, PLCB2, EPS15, CNTN6,
ALPK1, TP53, PASK, OLFM4, NCAM1, CACNB2, MYT1, CASP4, GUCY2C, MTOR, KCNH2, PIK3C2G, RAG1, EIF4G1, EDN1, EML4, MAF, BIRC5, CSPP1, HNF1A, MAPKAPK3, STAT1, ZBTB16, TTBK1, SPEN,
EPHA6, MSH2, GOPC, CPAMD8, PICALM, FLI1, FN1, RPS6KB1, COQ8A, GRIN2B, CXCR4, KAT6B, LRP1B, XPO4, TRPM6, ILK
